JWH 200
Homo sapiens, Probes & Drugs

Targets (4):
- ADCY5 (adenylate cyclase 5): biochemical pActivity 6.56
- CNR1 (cannabinoid receptor 1): biochemical pActivity 7.09
- CNR2 (cannabinoid receptor 2): biochemical pActivity 8.11
- PTGDS (prostaglandin D2 synthase): biochemical pActivity 8.22
